MMV390048
Homo sapiens, Probes & Drugs

Targets (5):
- KCNH2 (potassium voltage-gated channel subfamily H member 2): cellular pActivity 5.33
- MAP4K4 (mitogen-activated protein kinase kinase kinase kinase 4): biochemical pActivity 6.09
- MINK1 (misshapen like kinase 1): biochemical pActivity 6.13
- PI4KB (phosphatidylinositol 4-kinase beta): biochemical pActivity 6.0
- PIK3CA (phosphatidylinositol-4,5-bisphosphate 3-kinase catalytic subunit alpha): biochemical pActivity 5.11
